Organism: Caenorhabditis elegans
Source: WormEnrichr library GO Biological Process 2018
Set type: genes annotated to a Gene Ontology biological process

Genes (15):
hpo-9, glr-3, slo-1, glr-4, gei-4, glr-5, glr-8, F56F11.4, jac-1, eat-16, nra-2, nlg-1, glr-6, glit-1, rpt-6

Gene list: regulation of cell communication (GO:0010646)
